GO0046332 smad binding
Homo sapiens, miEAA, miRWalk GO mature

microRNAs (112):
- hsa-let-7a-5p
- hsa-let-7b
- hsa-let-7b-5p
- hsa-let-7c
- hsa-let-7c-5p
- hsa-let-7d-5p
- hsa-let-7e
- hsa-let-7e-5p
- hsa-let-7f-5p
- hsa-let-7g
- hsa-let-7g-5p
- hsa-miR-1-3p
- hsa-miR-101-3p
- hsa-miR-103a-3p
- hsa-miR-106b-5p
- hsa-miR-122-5p
- hsa-miR-1226-3p
- hsa-miR-124-3p
- hsa-miR-125b-5p
- hsa-miR-128-3p
- hsa-miR-130a-3p
- hsa-miR-130b-3p
- hsa-miR-132-3p
- hsa-miR-133a-3p
- hsa-miR-133b
- hsa-miR-138-5p
- hsa-miR-140-5p
- hsa-miR-141-3p
- hsa-miR-142-3p
- hsa-miR-148a-3p
- hsa-miR-149-5p
- hsa-miR-153-3p
- hsa-miR-155-5p
- hsa-miR-15a-5p
- hsa-miR-15b-5p
- hsa-miR-16-5p
- hsa-miR-17-5p
- hsa-miR-181a-5p
- hsa-miR-182-5p
- hsa-miR-183-5p
- hsa-miR-185-5p
- hsa-miR-186-5p
- hsa-miR-18a-3p
- hsa-miR-18a-5p
- hsa-miR-192-5p
- hsa-miR-193b-3p
- hsa-miR-195-5p
- hsa-miR-196a-5p
- hsa-miR-197-3p
- hsa-miR-19a-3p
- hsa-miR-19b-3p
- hsa-miR-200a-3p
- hsa-miR-200b-3p
- hsa-miR-200c-3p
- hsa-miR-204-5p
- hsa-miR-205-5p
- hsa-miR-20a-5p
- hsa-miR-21-5p
- hsa-miR-210-3p
- hsa-miR-214-3p
- hsa-miR-218-5p
- hsa-miR-221-3p
- hsa-miR-222-3p
- hsa-miR-24-3p
- hsa-miR-26a-5p
- hsa-miR-26b-5p
- hsa-miR-27a-3p
- hsa-miR-296-3p
- hsa-miR-29c-3p
- hsa-miR-302b-3p
- hsa-miR-30a-3p
- hsa-miR-30a-5p
- hsa-miR-30b-5p
- hsa-miR-320a-3p
- hsa-miR-320b
- hsa-miR-320c
- hsa-miR-324-5p
- hsa-miR-331-3p
- hsa-miR-335-5p
- hsa-miR-340-5p
- hsa-miR-346
- hsa-miR-34a-5p
- hsa-miR-34b-3p
- hsa-miR-34c-5p
- hsa-miR-370-3p
- hsa-miR-372-3p
- hsa-miR-375-3p
- hsa-miR-378a-3p
- hsa-miR-423-3p
- hsa-miR-423-5p
- hsa-miR-429
- hsa-miR-455-3p
- hsa-miR-484
- hsa-miR-505-5p
- hsa-miR-532-3p
- hsa-miR-590-3p
- hsa-miR-590-5p
- hsa-miR-615-3p
- hsa-miR-628-3p
- hsa-miR-641
- hsa-miR-652-3p
- hsa-miR-7-5p
- hsa-miR-744-5p
- hsa-miR-760
- hsa-miR-769-3p
- hsa-miR-92a-3p
- hsa-miR-92b-3p
- hsa-miR-93-5p
- hsa-miR-935
- hsa-miR-96-5p
- hsa-miR-98-5p
- hsa-miR-99a-5p
